cleft palate, cardiac defects, and intellectual disability
Xenopus laevis, Alliance of Genome Resources disease annotations

A syndrome characterized by a combination of congenital heart defects, variable cleft lip/palate, short stature, microcephaly, and digital anomalies that has material basis in heterozygous mutation in the MEIS2 gene on chromosome 15q14.

Identifier: DOID:0111697
Synonyms: Cardiac Malformation, Cleft Lip-Palate, Microcephaly and Digital Anomalies; cleft palate, cardiac defects, and impaired intellectual development; cleft palate, cardiac defects, and mental retardation; CPCMR
Parent terms: is a autosomal dominant disease; is a microcephaly; is a congenital heart disease; is a cleft palate; is a cleft lip
Evidence codes: IEA electronic annotation

Associated genes (2):
- meis2.S (Meis homeobox 2 S homeolog): implicated via orthology, IEA based on MEIS2 (Hsa)
- meis2.L (Meis homeobox 2 L homeolog): implicated via orthology, IEA based on MEIS2 (Hsa)
